Organism: Homo sapiens
Source: Harmonizome dataset Achilles Cell Line Gene Essentiality Profiles
Set type: cell line
Association: gene-cell line associations by sensitivity of cell line to gene knockdown
Measurement: relative cell proliferation

Increased fitness (317):
GRAP, H2AC25, CABP4, PHKG2, OTX2, PPP1R2, H2AC7, SLC35B4, DMTF1, CHST14, H2AC8, UBE2G1, ISCU, ETNK1, ZIC5, PRTN3, RND3, POU1F1, KLF13, ALPG, TCEAL1, HOXB6, LAMB3, CRK, RHOQ,
ZNF217, NOTCH3, MYLK3, CAPS2, TWIST2, CYB5A, EXOSC9, S1PR2, ALDH9A1, FTH1P3, PSAT1, KIT, ATP6V1B1, UBXN6, H2AJ, PTGDS, SNAPC3, H2AC20, PPM1G, PLA2G4C, NRTN, H3C4, SF3B2, TMED7-TICAM2, PIAS3,
UBE2F, ADGRL2, AGA, POLR3B, LOC100653162, AMPD3, TNPO3, UCN, EVX1, POLR1F, FOXD4L5, RNMT, ANKRD29, DHRS4L1, ALKBH7, ABHD16A, PCDHB5, H2AC13, FPR3, SLC15A2, ITGB4, TRIM25, EME1, PPP1R7, RPS15,
MIB2, AMDHD2, DUX3, FOXD2, TNFSF14, HOXC13, PSMA6, LIG4, LBR, H2AC11, P2RX2, BACH2, CTSD, EWSR1, BAG2, IRF2BP1, FUT8, TICAM2, CTNNB1, TUSC3, METAP2, PLA2G2A, ECE1, UBA1, NR2E1,
RAB22A, MYO3A, SMPD3, H2AX, MAP3K4, CPA1, HNF1B, OVCA2, UBE2L3, IL1R1, KLHL4, DHRS4L2, FUBP1, RPGRIP1, ZNF267, CLEC2D, H2AC6, ERVFRD-1, CALML3, FOXD4L4, HCK, MAGED1, PITX3, C4BPB, AGBL3,
PCK1, UBE2R2, SAG, CYP2W1, H2AC16, CPB1, BCL2L11, TRIM63, RPSA2, GRK2, ALDH3B2, BUB1B, DNAJB11, POLR1C, KCTD6, COX6B2, MYL7, TUBA1A, PTP4A2, UBR1, GATAD2A, ZNF461, FAM120A, ANKFY1, PAPOLA,
ENAM, RPSAP9, ABLIM1, MYLIP, RGR, CHERP, CNGB3, SOD3, RXRG, PPP1R3A, PIK3CG, GTPBP3, LAMP2, MEX3D, BMP3, CAPN9, EPRS1, SF3B1, OSR2, WTAP, ADRM1, H2BC18, NRGN, CYP2C9, FNTA,
STK38L, PRKCSH, TRIM50, TMOD1, RNF167, MOS, H2BC5, ATXN3, SDHD, IRAK4, GH2, G3BP2, LRSAM1, PCDHB10, CUL1, IGSF8, NFE2L2, ARHGEF25, HDAC10, PRSS55, OPN5, EFEMP2, RPSA, PNPLA6, ZNF521,
PPWD1, RRAGB, CRX, PON2, MAFF, MORF4L1, KCNV1, PAK5, ATF4, MMD2, VEZF1, SLC26A3, MBIP, ZNF334, H4C9, H2BC14, CRYAA, LOC652119, DKK3, E2F3, ANXA3, GK2, BMP2, SYT9, DUXA,
YAP1, DDX46, PPP3CB, RASL10A, TXNL4A, ZNF41, LARGE2, ZBTB26, LSM1, PRSS2, NOXA1, CRY1, CAPN2, PTBP1, UIMC1, BIRC6, OAZ1, TUSC1, F11R, ZNF454, PNLIP, RAX2, ZNF407, ZBTB16, SIN3B,
ATG4C, C1QBP, RHBDD3, PTPRU, IARS1, GJA1, CNDP2, CHRM4, SYT11, RHOV, ZFP62, ZNF197, KRT73, H2BC11, KRT18, ATPAF2, GBA2, RAB11A, MCM3, ZNF581, AIFM1, TMLHE, ZSCAN4, ADRB2, RPS18,
C8G, MMP2, OR7A5, CDC34, PAPSS2, CHD6, CAMK2G, ATOH7, NKX2-2, PCDHB11, TSC22D4, TMC7, OR6B3, OXSM, PLA2G3, DDX31, H2AC12, GOT2, GVINP1, PECR, HTT, DCX, POLA2, ANXA8, UBL3,
ENTPD5, CYB5R3, ZNF514, PRDM2, HOXA4, AMELX, RRM2, SLX9, SLC18A2, PABPC1, CAP2, GNPNAT1, PCSK9, ANXA7, KCNE2, SLC6A9, ZNF628

Decreased fitness (265):
TMEM9, SYT10, FGD1, ZNF513, EFCAB11, UBR2, ADGRE1, TXNDC8, AKAP10, EBAG9, TPM3, RNASE6, RPS6KA1, SPTLC1, SLC12A3, EIF2B1, ODC1, CLPB, CHRNA1, SLC17A7, TBC1D2B, SULT1C2, ARG1, IRF4, NMRAL1,
CENPN, KIR2DS4, IMMP1L, TOX2, OR51V1, RERG, SLC27A6, LOC100506859, EPHB1, SLC7A10, FBXW2, CEACAM6, PYROXD1, HLA-DQA1, PLXNC1, STX12, BRCC3, CBS, UBQLN4, INPP5F, AFF1, WFDC5, TTLL1, SCN1A, APOA2,
DDHD2, M6PR, MYL12A, LALBA, GJA4, UBE3B, ZHX2, OR7G2, CALB1, HCFC2, LYPLA1, STX19, MSANTD2, MAN2B2, FBXO3, CHRNB2, PIK3R1, EGFL6, GABBR2, GMPR, METRN, TMED6, DCHS1, HNRNPA2B1, MEX3C,
OR7E5P, ARSF, PTRH2, STX6, IFNA8, NT5C1B-RDH14, CCL25, SMPDL3A, TSC22D3, IFNA2, SLC4A8, EDN1, MXRA5, RIMS3, DDX6, SENP8, CCR8, FDX1, UGT1A7, PGAM1, CELA1, POLR3G, PLPP4, ZNFX1, USP37,
SLC14A2, TCF3, NME6, TRIM49, PCDHB14, XPNPEP3, SBNO1, GPR15, PPP1R3F, PIN1, HNRNPA3, OTUD7B, ENPP5, YPEL2, OR51F2, PRDM1, B4GALT7, PRDX6, ABCD2, ARHGAP15, TMPRSS5, SLC35E4, CES1, LIPE, FBXO9,
INTS12, ZNF707, INSM2, PPIL4, PLXNA3, UVRAG, NOS2, SLC34A2, PLA2G2E, WIF1, ARPC1B, EHBP1, AGTRAP, DMRT3, GALNT13, PCDH15, PLA2G6, HS6ST2, SLC15A4, PFAS, PIN1P1, DCP1A, SRGAP2, LGI1, LY75-CD302,
MYL12B, AGAP6, ATCAY, DSG4, PKMYT1, LMBR1, ADPGK, STRADA, EDA, ACBD3, PLXNA1, TP53RK, MSH2, WDR90, UBAC2, ALG8, GAP43, GRIN2A, ADK, CDH3, RARS1, ARHGAP20, ZNF345, RAB19, GYS2,
IFNA6, ZNF430, STEAP3, BCR, CCNDBP1, PLCB3, FMNL1, ZNF566, RAB15, PDS5B, RNF13, RHOG, IKZF4, ABR, TCERG1L, DDX5, FURIN, ZMYM1, RAD17, RUFY1, TMEM234, PDCL, PRAG1, AOC2, ANP32B,
IFNK, TAS2R10, PPP4R1, ITPK1, SMARCA1, SLC10A5, L3MBTL4, CYP3A43, SPTAN1, OR2L3, SOAT2, PARP14, DNAJC7, ARHGAP26, MYOC, GTF2A1L, HBG1, IFNA10, RNASE8, NLK, RCN2, GABRB3, UHMK1, RNF212, TMOD4,
HNRNPA3P1, CD302, NRG1, RWDD2A, PTEN, VANGL1, CNTRL, AXL, ACTR6, POU2F2, NCLN, ACKR5, CETP, USP6, HTR2B, ADAMDEC1, R3HDM2, ABCC11, STRN4, ZNF672, EPM2A, ATP8B1, LTBP4, JMJD6, MRRF,
YWHAQ, RCOR3, FREM1, DPM2, MTNR1B, MAPK14, APBB3, CLCA2, SLC18B1, PHF1, MARK3, SLC12A2, ADH6, BRWD1, TCN2

Gene set: L363
Multiple myeloma cell line expressing syndecan-1. (BRENDA Tissue and Enzyme Source Ontology, BTO_0003308)
